Organism: Homo sapiens
Source: Probes & Drugs

Targets (4):
- ANTXR2 (ANTXR cell adhesion molecule 2): biochemical pActivity 4.3
- ERVW-4 (endogenous retrovirus group W member 4): biochemical pActivity 5.6
- POLA1 (DNA polymerase alpha 1, catalytic subunit): cellular pActivity 6.08
- POLB (DNA polymerase beta): cellular pActivity 6.41

Compound: DIGALLIC ACID
